# NIM1K family kinases (NIM1K)

Organism: Homo sapiens
Source: HGNC gene groups

References: PMID:15733851.

Members (1):
- NIM1K (NIM1 serine/threonine protein kinase)

Identifier: HGNC group 3547
Parent terms: subgroup of CAMK-like family
